Golgi vesicle transport
Rattus norvegicus, Gene Ontology annotations

The directed movement of substances into, out of or within the Golgi apparatus, mediated by vesicles.

Identifier: GO:0048193
Parent terms: is a vesicle-mediated transport
Child terms with annotated genes: endoplasmic reticulum to Golgi vesicle-mediated transport (110); retrograde vesicle-mediated transport, Golgi to endoplasmic reticulum (48); intra-Golgi vesicle-mediated transport (30); post-Golgi vesicle-mediated transport (101); early endosome to Golgi transport (15); late endosome to Golgi transport (5); COPI-coated vesicle budding (6); Golgi vesicle budding (8); Golgi vesicle fusion to target membrane (2); vesicle fusion with Golgi apparatus (10); recycling endosome to Golgi transport (2)
Aspect: biological process
Evidence codes: IBA biological aspect of ancestor; IEA electronic annotation; IEP expression pattern; IMP mutant phenotype; ISO sequence orthology; ISS sequence or structural similarity

Genes annotated directly (13):
- Vps41 (VPS41 subunit of HOPS complex): involved in, ISO
- Spire2 (spire-type actin nucleation factor 2): involved in, IBA
- Vps51 (VPS51 subunit of GARP complex): involved in, IBA
- Naglu (N-acetyl-alpha-glucosaminidase): acts upstream of or within, ISO
- Golga5 (golgin A5): involved in, ISS; ISO
- Arl1 (ARF like GTPase 1): involved in, IMP PMID:11792819
- Tmed10 (transmembrane p24 trafficking protein 10): involved in, IEP PMID:17101722; ISO
- Prkd1 (protein kinase D1): involved in, ISS; IEA; ISO
- Cyth3 (cytohesin 3): involved in, ISS; ISO
- Rab31 (RAB31, member RAS oncogene family): involved in, IMP PMID:11746448
- Golga4 (golgin A4): involved in, IBA
- Arcn1 (archain 1 coat protein complex I subunit delta): acts upstream of or within, ISO
- Spire1 (spire-type actin nucleation factor 1): acts upstream of or within, ISO | involved in, IBA

Genes annotated directly: involved in, IEA (10):
Ccdc91, Stx6, Trappc10, Trappc3, Trappc3l, Trappc5, Trappc6a, Trappc6b, Uso1, Vamp7

Further genes annotated to more specific terms (256):
Rint1, Cln3, Prepl, Cog4, Snx1, Vamp4, Spast, Copz1, Trappc2l, Rab34, Nsf, Optn, Mppe1, Yif1b, Scfd1, Trappc1, Gcc2, Cnih4, Cope, Copb2, Lman2l, Sys1, Yipf7, Krt18, Rab1a,
Arf1, Gosr2, Tmed11, Sgsm2, Cttn, Tmed5, Ergic3, Dop1a, Sec24a, Sec24c, Rabep1, Erp29, Rab8a, Kif16b, Tex261, Copz2, Sec23b, Snx8, Ier3ip1, Vcp, Tgoln2, Sptbn1, Kif1c, Rab6b, Whamm,
Rufy1, Vti1b, Cux1, Arfgef2, Copa, Arf3, Arl8b, Phaf1, Copb1, Golph3, Vapb, Sar1a, Steep1, Gak, Mia3, Cep19, Ap1g1, Ccdc93, ENSRNOG00000062839, Sec13, Ap1m2, Sec22a, Trappc4, Rabggta, Ap2m1,
Tmed6, Copg1, Vamp3, Tmed2, Rer1, Nme4, Cog1, Arfrp1, Bcap31, Ykt6, Ank3, Tmf1, Lman2, Aldh7a1, Dnm2, Sec24b, Ccdc22, Tbc1d14, Ergic1, Cog2, Myo5a, Bcap29, Zw10, Rab6a, Sec31b,
Ank1, Mia2, Ap3d1, Surf4, Pdcd6, Kdelr3, Bicd2, Bbs1, Arf4, Htt, Myo18a, Rab43, Snx3, Sec23a, Gosr1, Tbc1d20, Yif1a, Sec16b, Gga3, Rab10, Vamp5, Trappc11, Exoc2, Rabif, Nkd2,
Ap3s1, Gga1, Golph3l, Ap1m1, Steap2, Lmf1, Tmed7, Vapa, Tmed3, Pitpnb, Kdelr1, Ap4m1, Sec31a, Rab7b, Ehd3, Acbd3, Cemip, Sec24d, Cd81, Golga7, Plpp3, Vps35l, Sec22b, Vamp2, Sort1,
Trappc12, Rab26, Tmed1, Stx5, Golt1b, Use1, Gltp, Laptm5, Stxbp5l, Lman1, Ankfy1, Rab14, Tmed9, Igf2r, Stxbp5, Plcb3, Myo1b, Cog5, Cog6, Cideb, Tm9sf4, Golt1a, Vti1a, Nrbp1, Rangrf,
Bnip1, M6pr, Gga2, Psmd14, Nbas, Hyou1, Atp9b, Ap1ar, Rab13, Sorl1, Yipf6, Cul3, Uvrag, Cog8, Cog3, Exoc8, Preb, Kif13a, Yipf4, Stx18, Coro7, Trappc2b, Lrrk2, Tfg, Sec16a,
Arl3, Rab33b, Exoc4, Arfgap3, LOC120100841, Tmed4, Lman1l, Arfgap2, Scap, Rab11fip3, Armh3, Ap3m1, Trappc9, Stx17, Macf1, Creb3l2, Rab1b, Prkci, Ap5z1, Cog7, Bltp3b, Rbsn, Arf5, Yipf4l1, Klhl20,
Scyl1, Mapk15, Kdelr2, Yipf5, Rp2, Lamp1, Slc30a6, Trappc2, Bbs2, Sec22c, Sar1b, Eps15, Copg2, Golga2, Exoc6, Blzf1, Ap3s2, Ergic2, Rab4b, Gbf1, Dop1b, Pef1, Llgl1, Tmem115, Exoc6b,
Amn, Bet1, Commd1, Ap3m2, Klhl12, Tg
